Organism: Homo sapiens
Source: DisGeNET, all sources
Class: Neoplastic Process

Score below 0.1, mostly text-mined (11):
MSH2 MSH6 KRAS MLH1 NRAS PMS2 RAC1 TLE1 VIM KRT20 MIR211

Disease: Sebaceous adenoma
UMLS: C1368816
